Disease: EAR, PATELLA, SHORT STATURE SYNDROME
Species: Homo sapiens
Database: DisGeNET, curated associations
UMLS: C1868684
Class: Disease or Syndrome

Associated genes (7):
- ORC1 (origin recognition complex subunit 1): score 0.65; CTD, ORPHANET; 2 papers
- CDT1 (chromatin licensing and DNA replication factor 1): score 0.62; CTD, ORPHANET; 2 papers
- GMNN (geminin DNA replication inhibitor): score 0.61; CTD, ORPHANET; 1 papers
- CDC6 (cell division cycle 6): score 0.54; CTD, ORPHANET; 2 papers
- ORC6 (origin recognition complex subunit 6): score 0.54; CTD, ORPHANET; 2 papers
- ORC4 (origin recognition complex subunit 4): score 0.52; CTD, ORPHANET; 3 papers
- CDC45 (cell division cycle 45): score 0.52; CTD, ORPHANET; 1 papers
